# lipid import into cell

Organism: Macaca mulatta
Source: Gene Ontology annotations
Aspect: biological process
Evidence codes: IEA electronic annotation

The directed movement of a lipid from outside of a cell into a cell. This may occur via transport across the plasma membrane or via endocytosis.

Genes annotated directly (1):
- PLPPR4 (phospholipid phosphatase related 4): involved in, IEA

Further genes annotated to more specific terms (10):
- A0A5F8AF03
- ACSL1 (acyl-CoA synthetase long chain family member 1)
- CD36 (CD36 molecule)
- RPS6KB1 (ribosomal protein S6 kinase B1)
- SLC27A1 (solute carrier family 27 member 1)
- SLC27A2 (solute carrier family 27 member 2)
- SLC27A4 (solute carrier family 27 member 4)
- SLC27A5 (solute carrier family 27 member 5)
- SLC27A6 (solute carrier family 27 member 6)
- SLC2A1 (solute carrier family 2 member 1)

Identifier: GO:0140354
Parent terms: is a lipid transport
Child terms with annotated genes: long-chain fatty acid import into cell (9); vitamin A import into cell (1)
